Gene set: RNA modification (GO:0009451)
Species: Caenorhabditis elegans
Database: WormEnrichr library GO Biological Process 2018
Set type: genes annotated to a Gene Ontology biological process

Genes (18):
- nsun-4 (5-cytosine rRNA methyltransferase nsun-4)
- thum-1 (THUMP domain-containing protein)
- H06I04.3 (Putative rRNA methyltransferase;rRNA methyltransferase)
- cdd-1 (Cytidine deaminase)
- gro-1 (C2H2-type domain-containing protein)
- aars-1 (Alanine--tRNA ligase, mitochondrial)
- Y17G7B.18 (putative RNA methyltransferase Y17G7B.18)
- B0024.11 (Putative pseudouridine synthase B0024.11)
- nsun-5 (26S rRNA (cytosine-C(5))-methyltransferase nsun-5)
- nsun-1 (26S rRNA (cytosine-C(5))-methyltransferase nsun-1)
- cdd-2 (Cytidine deaminase)
- henn-1 (Small RNA 2'-O-methyltransferase)
- R74.7 (Putative tRNA (cytidine(32)/guanosine(34)-2'-O)-methyltransferase)
- metl-1 (tRNA (guanine-N(7)-)-methyltransferase)
- F45G2.9 (rRNA methyltransferase 2, mitochondrial)
- nsun-2 (Doublecortin domain-containing protein;SAM-dependent MTase RsmB/NOP-type domain-containing protein;tRNA (cytosine(34)-C(5))-methyltransferase)
- JC8.4 (CMP/dCMP-type deaminase domain-containing protein)
- aars-2 (Alanine--tRNA ligase, cytoplasmic)
